regulation of double-strand break repair via nonhomologous end joining
Sus scrofa, Gene Ontology annotations

Any process that modulates the frequency, rate or extent of double-strand break repair via nonhomologous end joining.

Identifier: GO:2001032
Synonyms: regulation of NHEJ
Parent terms: is a regulation of double-strand break repair
Regulates: regulates double-strand break repair via nonhomologous end joining
Child terms with annotated genes: negative regulation of double-strand break repair via nonhomologous end joining (3); positive regulation of double-strand break repair via nonhomologous end joining (12)
Aspect: biological process
Evidence codes: IEA electronic annotation

Genes annotated directly (3):
- POT1 (protection of telomeres 1): involved in, IEA
- SHLD1 (shieldin complex subunit 1): involved in, IEA
- USP51 (ubiquitin specific peptidase 51): involved in, IEA

Further genes annotated to more specific terms (14):
- MAD2L2 (mitotic arrest deficient 2 like 2)
- MRE11 (MRE11 homolog, double strand break repair nuclease)
- HMGA2 (high mobility group AT-hook 2)
- SHLD2 (shieldin complex subunit 2)
- PNKP (polynucleotide kinase 3'-phosphatase)
- FH (fumarate hydratase)
- PRKDC (protein kinase, DNA-activated, catalytic subunit)
- SHLD3 (shieldin complex subunit 3)
- PARP3 (poly(ADP-ribose) polymerase family member 3)
- HSF1 (heat shock transcription factor 1)
- WRAP53 (WD repeat containing antisense to TP53)
- SMCHD1 (structural maintenance of chromosomes flexible hinge domain containing 1)
- RIF1 (replication timing regulatory factor 1)
- KMT5C (lysine methyltransferase 5C)
